# sphingolipid metabolic process

Organism: Rattus norvegicus
Source: Gene Ontology annotations
Aspect: biological process
Evidence codes: IBA biological aspect of ancestor; IDA direct assay; IEA electronic annotation; IEP expression pattern; ISO sequence orthology; ISS sequence or structural similarity

The chemical reactions and pathways involving sphingolipids, any of a class of lipids containing the long-chain amine diol sphingosine or a closely related base (a sphingoid).

Genes annotated directly (16):
- Tecrl (trans-2,3-enoyl-CoA reductase-like): involved in, IBA
- Serinc5 (serine incorporator 5): involved in, ISS PMID:16120614
- Aloxe3 (arachidonate epidermal lipoxygenase 3): involved in, ISS; IEA; ISO
- Zpbp2 (zona pellucida binding protein 2): acts upstream of or within, ISO
- Acer1 (alkaline ceramidase 1): acts upstream of or within, ISO | involved in, IEA
- Spns2 (SPNS lysolipid transporter 2, sphingosine-1-phosphate): acts upstream of or within, ISO
- Serinc2 (serine incorporator 2): involved in, ISS PMID:16120614
- Sgpp1 (sphingosine-1-phosphate phosphatase 1): acts upstream of or within, ISO
- Sptlc1 (serine palmitoyltransferase, long chain base subunit 1): involved in, IEA; ISO
- Gal3st1 (galactose-3-O-sulfotransferase 1): involved in, IEA; ISO
- Smpd3 (sphingomyelin phosphodiesterase 3): acts upstream of or within, ISO | involved in, IEA
- Psap (prosaposin): acts upstream of or within, ISO | involved in, IEA
- Serinc1 (serine incorporator 1): involved in, IDA PMID:16120614
- Th (tyrosine hydroxylase): involved in, IEP PMID:21076868
- Tecr (trans-2,3-enoyl-CoA reductase): involved in, ISS; IBA; IEA; ISO
- Alox12b (arachidonate 12-lipoxygenase, 12R type): involved in, ISS; IEA; ISO

Genes annotated directly: involved in, IEA (18):
Acer2, Acer3, Asah1, Asah2, Cers4, Cers5, Cers6, Fads3, Gba1, Gba2, Psapl1, Sftpb, Sgpl1, Smpd2, Smpd5, Sptlc2, Sptssa, Ugcg

Further genes annotated to more specific terms (108):
Neu3, Ormdl3, Lct, Kdsr, St6galnac6, Hacd1, Neu1, Map7, Gdf1, Abca12, Sphk2, Cert1, Cln8, Abca8, Plpp1, P2rx1, Ugt8, Hacd2, Pnpla1, B4galt5, Tm9sf2, Sgms1, Etnppl, Elovl7, Itgb8,
Hexb, Ormdl1, Cel, Fut9, Pemt, B4galt4, Neu4, St6galnac3, Enpp2, Glb1, Cerk, Fa2h, A3galt2, B3galt1, Ormdl2, Gla, Vapa, St8sia2, Osbp, Naglu, St8sia6, St3gal3, Fut7, Sphk1, Degs2,
St3gal2, Sgpp2, St8sia4, Degs1l1, P2rx7, Fut4, Smpdl3b, Cln6, Smpd1, Cers3, Gm2a, St8sia3, Degs1, St6galnac5, Cers2, Elovl1, St3gal1, Cerkl, Abca2, B4galnt1, Vps54, Elovl5, Enpp7, Tlcd3b, Sptlc3,
St8sia5, Plpp2, Cers1, Galc, Mecr, Elovl4, Kit, Arsa, B3galt2, B3galt4, Smpd4, Naaa, Elovl3, Plekha8, Degs1l2, Hacd3, Crem, A4galt, B4galt6, B4galt3, Elovl6, Hexa, Gba3, Cyp4f39, Plpp3,
Neu2, Agk, B3gnt5, Sgms2, Elovl2, Bax, Pla2g15, Samd8

Identifier: GO:0006665
Synonyms: sphingolipid metabolism
Parent terms: is a lipid metabolic process
Child terms with annotated genes: sphinganine-1-phosphate metabolic process (2); ceramide metabolic process (97); sphingomyelin metabolic process (26); glycosphingolipid metabolic process (59); sphingolipid biosynthetic process (84); sphingolipid catabolic process (32); sphingoid metabolic process (20)
